# Sox6 (SRY (sex determining region Y)-box 6)

Organism: Mus musculus
Source: TransmiR v3, literature

Activated microRNAs (2):
- mmu-mir-29b-1: C2C12, ChIP; PMID 33279721
- mmu-mir-29b-2: C2C12, ChIP; PMID 33279721

Repressed microRNAs (1):
- mmu-mir-208b: PMID 21633012
